Organism: Homo sapiens
Source: MSigDB 2026.2.Hs, GO biological process

Members (215):
ABCB10, ACIN1, ACVR1B, ACVR2A, ADAM17, AHSP, AIM2, AKT1, ALAS2, AMPD3, ANKRD54, ANXA1, ARNT, ATP5IF1, BAP1, BCL10, BRD1, BTK, CAMLG, CARD9, CASP3, CCN3, CD74, CDIN1, CDK5RAP3,
CDK6, CEBPG, CX3CR1, DMTN, DOCK10, DOCK11, DYRK3, EPAS1, EPO, ETS1, F2R, FADD, FAS, FCAR, FLT3, FLVCR1, FOXN1, FOXO3, FOXP3, FTH1, FTL, G6PD, GAPT, GATA1, GLRX5,
GLUL, GPR15LG, GPR183, HBA1, HBA2, HBB, HBD, HBE1, HBG1, HBG2, HBM, HBQ1, HBZ, HCAR2, HCLS1, HEATR3, HIF1A, HIPK2, HMGB1, HMGB2, HMOX1, HOXA5, HSCB, HSPA1A, HSPA1B,
HSPA9, ID2, IKZF1, IL2RG, IL6, IL7, IL7R, INHA, INHBA, ISG15, JAK2, JAK3, KAT7, KCNQ1, KDM1A, KIT, KLF1, KLF13, KMT2E, LDB1, LGALS2, LGALS9, LPCAT3, LRRC19, LTA,
LTB, LTBR, LYAR, LYN, MAFB, MAPK14, MED1, MEF2C, MFHAS1, MIF, MIMS2, MIR221, MIR222, MIR486-1, MPIG6B, MPL, MTHFD1, MUC2, MYB, NAPEPLD, NCKAP1L, NCOA4, NEMP1, NFKBIZ, NLRP6,
NOD2, NOS3, NOTCH1, OCIAD1, OCIAD2, P4HTM, PACS1, PDE4B, PIK3CB, PIK3CD, PLA2G10, PLA2G2A, PLEK2, PMAIP1, PPP2CA, PPP2R1A, PRDX5, PRKDC, PRMT1, PSMA1, PSMA2, PSMA3, PSMA4, PSMA5, PSMA6,
PSMA7, PSMB1, PSMB10, PSMB11, PSMB2, PSMB3, PSMB4, PSMB8, PSMB9, PTPN2, RACGAP1, RCOR1, RHEX, RIPK3, RPS14, RPS17, RPS19, RPS24, SELENOW, SEPTIN4, SH2B3, SIT1, SIVA1, SLC15A4, SLC1A5,
SLC25A38, SLC25A40, SLC25A5, SMIM1, SOD1, SOX9, SPI1, SPRR2A, ST6GALNAC1, STAT1, STAT3, STAT5B, TAL1, TGFBR3, TMEM63B, TNFAIP3, TNFRSF13B, TNFSF13, TNFSF13B, TNFSF14, TRAF3IP2, TRIM58, TSC22D3, TSPO2, TUBA1A,
UBA5, UBAP2L, UFL1, VEGFA, VPS54, WDR37, XIAP, XKR8, ZBTB7A, ZC3H8, ZFP36, ZFP36L1, ZFPM1, ZNF16, ZNHIT1

Gene list: GOBP_HOMEOSTASIS_OF_NUMBER_OF_CELLS
homeostasis of number of cells
Exact source: GO:0048872
